Organism: Arabidopsis thaliana
Source: miEAA, miRBase Seed family mature

microRNAs (1):
- ath-miR5645c

microRNA set: ACCUAUU
